Organism: Mus musculus
Source: Mouse Genome Informatics, Mammalian Phenotype annotations of single-gene genotypes

Genes whose perturbation gives this phenotype (31):
- Pde4b (phosphodiesterase 4B, cAMP specific): Pde4b<tm1Dgen>/Pde4b<tm1Dgen>
- Clcn2 (chloride channel, voltage-sensitive 2): Clcn2<nmf240>/Clcn2<nmf240> PMID:20071672; Clcn2<tm1Tjj>/Clcn2<tm1Tjj> PMID:17567819; Clcn2<nmf289>/Clcn2<nmf289> PMID:28859131
- Sox10 (SRY (sex determining region Y)-box 10): Sox10<tm1Weg>/Sox10<+> PMID:25399070; Sox10<gt>/Sox10<gt> PMID:25399070; Sox10<gt>/Sox10<+> PMID:25399070; 1 more
- Prkab1 (protein kinase, AMP-activated, beta 1 non-catalytic subunit): Prkab1<Gt(RRR454)Byg>/Prkab1<Gt(RRR454)Byg> PMID:19217427
- Eif2b5 (eukaryotic translation initiation factor 2B, subunit 5 epsilon): Eif2b5<tm1.1Vdk>/Eif2b5<tm1.1Vdk> PMID:26974157
- Mgrn1 (mahogunin, ring finger 1): Mgrn1<md-nc>/Mgrn1<md-nc> PMID:12560552
- Man2c1 (mannosidase, alpha, class 2C, member 1): Man2c1<tm1.1Tbec>/Man2c1<tm1.1Tbec> PMID:24550399
- Ids (iduronate 2-sulfatase): Ids<tm1Eto>/Ids<tm1Eto> PMID:22704483
- Aspa (aspartoacylase): Aspa<nur7>/Aspa<nur7> PMID:18987190; Aspa<deaf14>/Aspa<deaf14> PMID:24682784; Aspa<nur7>/Aspa<nur7> PMID:38282243
- Slc17a5 (solute carrier family 17 (anion/sugar transporter), member 5): Slc17a5<tm1Lex>/Slc17a5<tm1Lex> PMID:20007460
- Ndufs4 (NADH:ubiquinone oxidoreductase core subunit S4): Ndufs4<tm1.1Rpa>/Ndufs4<tm1.1Rpa> PMID:20534480; Ndufs4<tm1.1Rpa>/Ndufs4<tm1.1Rpa> PMID:22653057
- Atp8a2 (ATPase, aminophospholipid transporter-like, class I, type 8A, member 2): Atp8a2<agil-2J>/Atp8a2<agil-2J>
- Mlc1 (megalencephalic leukoencephalopathy with subcortical cysts 1 homolog (human)): Mlc1<tm1.2Nune>/Mlc1<tm1.2Nune> PMID:24647135; Mlc1<tm1(tetO)Kftnk>/Mlc1<tm1(tetO)Kftnk> PMID:27748972; Mlc1<tm1.1Vdk>/Mlc1<tm1.1Vdk> PMID:25382142
- Zfp597 (zinc finger protein 597): Zfp597<tm1Hnawa>/Zfp597<+> PMID:19968752
- Pepd (peptidase D): Pepd<dal>/Pepd<dal> PMID:18821597
- Pde6a (phosphodiesterase 6A, cGMP-specific, rod, alpha): Pde6a<nmf282>/Pde6a<nmf282>
- Pikfyve (phosphoinositide kinase, FYVE type zinc finger containing): Pikfyve<Gt(AT0926)Wtsi>/Pikfyve<Gt(AT0926)Wtsi> PMID:23047693
- Hltf (helicase-like transcription factor): Hltf<tm1.2Geno>/Hltf<tm1.2Geno> PMID:23826137
- Prkn (parkin RBR E3 ubiquitin protein ligase): Prkn<tm1Ccs>/Prkn<tm1Ccs> PMID:17412759
- Prnp (prion protein): Prnp<tm2Lnq>/Prnp<tm2Lnq> PMID:19709627; Prnp<em2.1(Prnp*D178N)Jwat>/Prnp<em2.1(Prnp*D178N)Jwat> PMID:39087478; Prnp<em3.1(Prnp*E200K)Jwat>/Prnp<em3.1(Prnp*E200K)Jwat> PMID:39087478
- Lynx1 (Ly6/neurotoxin 1): Lynx1<tm1Htz>/Lynx1<tm1Htz> PMID:16950157
- Clcc1 (chloride channel CLIC-like 1): Clcc1<m1J>/Clcc1<m1J> PMID:25698737
- Hepacam (hepatocyte cell adhesion molecule): Hepacam<tm1.2Tjj>/Hepacam<tm1.2Tjj> PMID:24647135; Hepacam<tm1.1Tjj>/Hepacam<tm1.1Tjj> PMID:24647135; Hepacam<tm1.1Tjj>/Hepacam<+> PMID:24647135; 1 more
- Mrpl3 (mitochondrial ribosomal protein L3): Mrpl3<dcr>/Mrpl3<dcr> PMID:21217823
- nmf67: nmf67/nmf67
- Sod2 (superoxide dismutase 2, mitochondrial): Sod2<tm1Cje>/Sod2<tm1Cje> PMID:9462746
- Coq9 (coenzyme Q9): Coq9<tm1.1Lcl>/Coq9<tm1.1Lcl> PMID:23255162
- Sptssb (serine palmitoyltransferase, small subunit B): Sptssb<Tvrm122>/Sptssb<Tvrm122> PMID:26438849; Sptssb<Tvrm122>/Sptssb<+> PMID:26438849
- Atrn (attractin): Atrn<mg-L>/Atrn<mg-L> PMID:11514456; Atrn<mg>/Atrn<mg> PMID:11514456; Atrn<mg-6J>/Atrn<mg-6J> PMID:11444801; 5 more
- Dnajc11 (DnaJ heat shock protein family (Hsp40) member C11): Dnajc11<spc>/Dnajc11<spc> PMID:25111180
- Fuca1 (fucosidase, alpha-L- 1, tissue): Fuca1<tm1Tlub>/Fuca1<tm1Tlub> PMID:27491075

Phenotype: brain vacuoles
abnormal presence of fluid-filled vesicles in the soma of brain cells, often indicative of spongiosis or other pathological states
Identifier: MP:0008025
Synonyms: vacuoles in the brain
Parent terms: is a brain lesion
